# Galloway-Mowat syndrome 10

Organism: Rattus norvegicus
Source: Alliance of Genome Resources disease annotations
Evidence codes: IEA electronic annotation

A Galloway-Mowat syndrome characterized by onset of symptoms soon after birth that has material basis in homozygous or compound heterozygous mutation in the YRDC gene on chromosome 1p34.

Associated genes (1):
- Yrdc (yrdC N(6)-threonylcarbamoyltransferase domain containing): implicated via orthology, IEA based on YRDC (Hsa)

Identifier: DOID:0061293
Synonyms: GAMOS10; YRDC-RELATED CONDITION
Parent terms: is a autosomal recessive disease; is a Galloway-Mowat syndrome
